PMC4165364-13059 2014 406 MOESM5 ESM.xls-Supp Dataset 3-SUPPLEMENTARY DATASET 3 AML3 AzaC WIMSi 246 RUNX2
Homo sapiens, Enrichr library Rummagene transcription factors

Study: PMC4165364
Set type: gene sets mined from supplementary tables of open-access papers
Resource: https://rummagene.com/

Genes (238):
LYZ, TLR6, GPNMB, CD300A, GCLC, CD86, RAB13, LPO, UBA7, SLPI, NHSL3, LY86, ANXA1, SLA, SCAMP5, FURIN, STAP1, APOL1, FGR, CAPN2, TGIF1, CSTF2T, LRG1, BCL9, STAT5A,
IFI44, TNN, CUL1, PDE1B, SPINT1, SLC9A9, LIMD1, TRIM9, DNER, RCBTB2, SIAE, MAGEB2, FGD3, GNG11, IL16, TGFBI, GGT7, SPP1, ZNF274, DLX3, CYTH4, LRP1, BEND5, PTK7, USP18,
PIWIL4, ENO2, TYMP, CHI3L1, ID2, TYROBP, GASK1B, ADCY7, USP41P, PRDM8, TAF7, ARMCX5-GPRASP2, BCOR, GPR84, CKB, HMOX1, ATP10A, CFH, ZBTB38, DAPP1, CCDC9B, S100A9, EPSTI1, TGFB1I1, OSMR,
DNASE2, LGALS9B, HAL, ETS1, WBP1L, FSCN1, MEST, BMF, PARD6A, VAT1L, GJA1, SLC44A4, DTX3L, POLD4, CKM, PDGFA, ISG15, ITGB7, PDLIM4, DSC2, TNFAIP8, FGFR1, ALOX5AP, EBP, UGT8,
MX2, ZNF385A, H1-0, PNMA5, ANPEP, PLEKHG4, OPLAH, COL1A2, SASH1, IQSEC2, SERPINB8, TRIM59, TPM2, PCOLCE, PARP10, GSN, ST14, ITPR3, PRAM1, C3, IFI27L1, MAGEB1, PLAU, GALNT12, CDH2,
IFI27L2, APOL2, TPM4, SERPINB2, CXCL11, IFI44L, PPP1R16B, LGALS3BP, TGFBR2, FKBP10, EGLN1, MX1, SERINC2, MDFIC, CYB5R2, SERPINF1, BLVRA, SHFL, ENHO, ALPK3, LSP1, RNASE1, EXOC3, GBP3, LGALS9C,
PCDH18, RSAD2, PLXDC2, IFITM3, MYO1B, SLC8A1, SHISA5, IFI35, KLHL3, DHX58, ARHGEF3, BARX1, FAM110B, NCF2, IGFBP3, HK2, CPXM1, IFITM2, S100A8, SLC39A4, SH2D3C, SLC12A3, ADGRG5, IFI27, OAS1,
DAB2, PLD4, ACVRL1, LGALS9, NCAM2, GPX7, ADPRH, TBC1D30, NGFR, ITM2C, KCNE3, TMEM47, CAPG, IRS1, PPM1M, FILIP1L, CACNB3, IFITM1, DEF6, STAG3, PSME1, PPFIA4, SLFN5, OASL, SLC66A1,
PARP12, PIK3IP1, TLR2, HSPB6, SNX10, CNRIP1, IGFBP5, PLEKHO1, CSRNP1, MMP1, KRT18, MYL9, EVA1B, TFEB, FZD6, LTBP3, ACP3, AOAH, PLOD1, MAGEB4, AXL, GBP1, MAFB, EEF1A2, RAB33A,
HELZ2, CALB2, TRIM21, GBP2, LIMA1, ARMH1, HSPA1A, GPRASP2, ADAMTS5, GATA2, SPOCK1, NOD2, CD163
